sodium ion transmembrane transporter activity
Macaca mulatta, Gene Ontology annotations

Enables the transfer of sodium ions (Na+) from one side of a membrane to the other.

Identifier: GO:0015081
Synonyms: sodium transporter activity
Parent terms: is a metal ion transmembrane transporter activity
Child terms with annotated genes: sodium channel activity (49); calcium:sodium antiporter activity (10); P-type sodium transporter activity (7); solute:sodium symporter activity (72); sodium:proton antiporter activity (16); magnesium:sodium antiporter activity (2); sodium,bicarbonate:chloride antiporter activity (3)
Aspect: molecular function
Evidence codes: IBA biological aspect of ancestor; IEA electronic annotation

Genes annotated directly (7):
- CNNM4 (cyclin and CBS domain divalent metal cation transport mediator 4): enables, IBA; IEA
- SCNN1A (sodium channel epithelial 1 subunit alpha): contributes to, IEA
- SCNN1B (sodium channel epithelial 1 subunit beta): contributes to, IEA
- SCNN1G (sodium channel epithelial 1 subunit gamma): contributes to, IEA
- SLC12A3 (solute carrier family 12 member 3): enables, IEA
- SLC23A1 (solute carrier family 23 member 1): enables, IEA
- SLC4A8 (solute carrier family 4 member 8): enables, IEA

Further genes annotated to more specific terms (150):
SLC13A3 SLC4A4 SLC6A16 TPCN1 TRPM5 SLC9A8 SLC5A3 SLC13A5 HCN2 SCN3A SCN1A SLC9B2 SLC9A6 SLC38A2 SCN11A SLC6A5 SLC8A2 SLC13A4 SLC34A3 SLC9A5 ATP1B1 SLC10A5 SLC1A1 SLC12A2 SLC41A3
SLC5A8 SLC38A5 SLC24A2 CACNA1I GRIN1 SLC28A2 HCN3 SLC28A3 KCNK1 ASIC2 GRIK2 SLC6A15 SCN8A SCN2B SLC38A3 SLC1A7 HCN4 CACNA1G SLC9C2 SLC5A12 SLC1A2 SLC8B1 SLC9A2 SLC6A8 GRIK5
SLC17A8 ASIC1 HCN1 ASIC4 SLC6A2 SLC6A19 SLC4A10 SLC5A5 SLC6A4 GRIK4 SLC5A9 SLC28A1 SLC6A17 SLC13A2 SLC20A2 SLC5A2 ATP1A3 SLC17A7 ASIC3 SLC6A6 SLC34A1 SLC20A1 SLC6A20 SLC38A4 P2RX7
MCOLN3 SLC6A12 SLC9A3 SLC34A2 SLC1A6 SLC5A6 SPNS1 SCN4B KCNK3 SLC4A11 ATP1A1 SLC5A10 GRIK3 ATP1A2 SLC24A5 SLC18A2 ATP12A SLC10A2 SLC6A18 CHP1 SLC38A7 SCN5A SLC6A14 SLC6A3 SLC18A1
GRIK1 SLC24A4 SLC10A1 SCN2A ATP1A4 SLC12A1 SLC10A6 NALCN SLC10A4 PKD2L1 SLC8A3 SLC41A1 TMEM43 SCNN1D SCN3B PKD2 SLC5A1 SLC6A9 TMEM65 MFSD2A SLC6A7 SLC9A1 SLC9C1 TRPV3 SLC4A9
SLC24A1 SCN4A SLC24A3 MCOLN1 SCN9A SLC9A7 TPCN2 SLC6A13 ATP4A ASIC5 SLC8A1 SLC4A5 SLC1A3 SLC5A7 SCN10A CACNA1H SLC9B1 SLC13A1 SLC9A4 SLC6A1 SLC9A9 KCNK9 SLC4A7 SLC6A11 SLC23A2
